Organism: Macaca mulatta
Source: Gene Ontology annotations
Aspect: biological process
Evidence codes: IEA electronic annotation

Genes annotated directly: involved in, IEA (5):
- IFNL1 (interferon lambda 1)
- ARG2 (arginase 2)
- TNFRSF21 (TNF receptor superfamily member 21)
- LEF1 (lymphoid enhancer binding factor 1)
- LILRA5 (leukocyte immunoglobulin like receptor A5)

GO term: negative regulation of interleukin-13 production
Any process that stops, prevents, or reduces the frequency, rate, or extent of interleukin-13 production.
Identifier: GO:0032696
Synonyms: down regulation of interleukin-13 production; down-regulation of interleukin-13 production; downregulation of interleukin-13 production; negative regulation of IL-13 production
Parent terms: is a negative regulation of cytokine production; is a regulation of interleukin-13 production
Regulates: negatively regulates interleukin-13 production
